Organism: Homo sapiens
Source: Probes & Drugs

Targets (37):
- ABL1 (ABL proto-oncogene 1, non-receptor tyrosine kinase): inhibitor; biochemical pActivity 8.4
- ABL2 (ABL proto-oncogene 2, non-receptor tyrosine kinase): inhibitor; biochemical pActivity 8.0
- BCR (BCR activator of RhoGEF and GTPase): biochemical pActivity 6.17
- BRAF (B-Raf proto-oncogene, serine/threonine kinase): biochemical pActivity 5.28
- CDK17 (cyclin dependent kinase 17): biochemical pActivity 6.4
- CDK5 (cyclin dependent kinase 5): biochemical pActivity 5.38
- DDR1 (discoidin domain receptor tyrosine kinase 1): biochemical pActivity 6.44
- DDR2 (discoidin domain receptor tyrosine kinase 2): biochemical pActivity 5.94
- EPHA1 (EPH receptor A1): biochemical pActivity 5.58
- EPHA2 (EPH receptor A2): biochemical pActivity 5.59
- EPHA7 (EPH receptor A7): biochemical pActivity 5.48
- EPHB3 (EPH receptor B3): biochemical pActivity 4.55
- EPHB4 (EPH receptor B4): biochemical pActivity 5.28
- FGFR1 (fibroblast growth factor receptor 1): inhibitor; biochemical pActivity 7.55
- FLT1 (fms related receptor tyrosine kinase 1): inhibitor; biochemical pActivity 7.33
- FLT4 (fms related receptor tyrosine kinase 4): inhibitor; biochemical pActivity 7.38
- FRK (fyn related Src family tyrosine kinase): biochemical pActivity 5.81
- FYN (FYN proto-oncogene, Src family tyrosine kinase): inhibitor; biochemical pActivity 7.39
- HCK (HCK proto-oncogene, Src family tyrosine kinase): inhibitor; biochemical pActivity 7.59
- IRAK1 (interleukin 1 receptor associated kinase 1): biochemical pActivity 5.36
- LYN (LYN proto-oncogene, Src family tyrosine kinase): inhibitor; biochemical pActivity 7.6
- MAP3K20 (mitogen-activated protein kinase kinase kinase 20): biochemical pActivity 5.9
- MAP4K4 (mitogen-activated protein kinase kinase kinase kinase 4): biochemical pActivity 6.65
- MAPK10 (mitogen-activated protein kinase 10): biochemical pActivity 6.71
- MAPK11 (mitogen-activated protein kinase 11): inhibitor; biochemical pActivity 7.59
- MAPK14 (mitogen-activated protein kinase 14): inhibitor; biochemical pActivity 7.46; drug target
- MAPK9 (mitogen-activated protein kinase 9): biochemical pActivity 6.51
- MAPKAPK2 (MAPK activated protein kinase 2): biochemical pActivity 7.17
- MERTK (MER proto-oncogene, tyrosine kinase): biochemical pActivity 5.55
- MINK1 (misshapen like kinase 1): inhibitor; biochemical pActivity 7.59
- MYLK (myosin light chain kinase): biochemical pActivity 7.09
- NTRK1 (neurotrophic receptor tyrosine kinase 1): biochemical pActivity 5.5
- PTK2B (protein tyrosine kinase 2 beta): biochemical pActivity 4.52
- RET (ret proto-oncogene): biochemical pActivity 5.92
- RIPK3 (receptor interacting serine/threonine kinase 3): biochemical pActivity 6.18
- TEK (TEK receptor tyrosine kinase): inhibitor, modulator; biochemical pActivity 9.0
- TNK1 (tyrosine kinase non receptor 1): biochemical pActivity 5.78

Compound: pexmetinib
